GO term: tRNA-specific adenosine-37 deaminase activity
Species: Dictyostelium discoideum
Database: Gene Ontology annotations
Description: Catalysis of the reaction: adenosine-37 + H2O = inosine-37 + NH4+, in a tRNA-Ala molecule.
Identifier: GO:0043829
Synonyms: tRNA(Ala)-A37 deaminase activity; tRNA-specific adenosine deaminase 1
Parent terms: is a tRNA-specific adenosine deaminase activity
Aspect: molecular function
Evidence codes: IEA electronic annotation

Genes annotated directly (1):
- DDB_G0278943 (adenosine deaminase acting on tRNA 1): enables, IEA
